Transcription factor: HNF4A (hepatocyte nuclear factor 4 alpha)
Species: Homo sapiens
Database: ChEA3 tissue library, retina
Content: genes co-expressed with the factor in samples of this tissue

Co-expressed genes (300):
GSTA8P GNA14 HORMAD2 CYB5R2 BCO1 CLCN2 TSKU CDH19 CLTRN SLC6A13 ERMN PRSS33 KLHDC8B SLC22A8 LIPG PLD5 CSF1R TMEM125 NMRK2 SLC39A12 SLC16A14 NCCRP1 FBP2 PRKCQ BTC
FOLR1 CPVL ABCB9 PGCKA1 LHFPL6 BEST1 TMEM51 BMP7 COX4I2 CDH3 SEMA4A SOX10 TEX2 SERPINF1 ENTPD8 DAND5 OCA2 TMEM98 ACER1 RPS23P4 KLK11 NANOS1 PPFIBP2 FAM13A SLC13A3
CCDC159 PTK2B ASPG LRRC20 NPFFR1 SERPINA1 SLC45A2 AC005682.6 FLVCR2 LARGE2 DENND1C WFDC1 TMEM86A STIM1 FAM151A VILL KCNQ4 CPZ RAB38 RDH5 TTLL4 SERPINE3 PRAP1 SLC30A10 EPB41L4B
MGST2 NOG CDHR5 NUDT7 DUSP4 UPK3A RP11-240B13.2 LEPROTL1 DLK2 LRRN2 ADRA2C SLC38A11 SLC25A30 SCARB1 SLC26A7 PMEL ACOX2 TMEM255A TYRP1 IL34 TMEM235 ASB12 SLC16A8 LRAT ABHD4
PLA1A ST3GAL4 TNFRSF14 SELENBP1 NTNG1 MFRP PTH C14orf180 PAK6 HPN TRPV4 CD79B TMEM35B ZNF511-PRAP1 SLC46A1 OPCML TMEM229B FAM174B SLC2A12 MOCS1 MIA2 ADAD2 LIPF CST3 OC90
EPHX3 CYP27A1 AQP11 LCN12 HSDL2 HSD17B3 FAM178B SLC29A4 MITF PLTP CHADL ADSS1 MAP3K15 AQP1 DAAM2 PRMT6 AADACL4 PRLR CYP2W1 GSX2 TYR TMEM139 KATNA1 CPT2 TPRN
OR7E29P HBZ PTGDS PLBD1 FAAH GPR143 PDPN TMEM205 HACL2 UNC13D SLC18A3 SNTB1 VGLL4 SOSTDC1 TPD52L1 TMBIM4 LRRC37A7P RBM47 TXNDC11 REEP5 SNTA1 DIPK1A DHRS7B ENPP2 MRPS18A
RENBP IL13RA2 KLHDC7A TTR TNFAIP8 LCN10 SLC44A3 RORC IFTAP TMEM210 FYB2 SULT1A1 SELENOW AC144568.4 SFRP5 CYP4F23P TREX1 GPR78 ST6GALNAC2 BTD HAND2 RP11-374M1.9 SYT17 INPP5K POPDC3
FAM78B CLDN19 TBC1D1 SLC4A5 FLRT3 CHDH PLCD1 NDUFB5 ADTRP PPP1R13B TMEM109 ECHDC3 TOM1 SLC44A4 RLN2 TFEB RNLS NCAM2 RAB27A H1-9P COL8A2 RTKN NSFL1C TMC4 AKR7A3
SLC9B2 HRH2 CSPG5 SLC4A4 TGDS SDC2 TSPAN10 QPRT POMZP3 PPP1R14A LPCAT3 CRISPLD1 KCNQ1 DHRS3 ADAMTSL2 SSR2 C22orf31 ITPKB SLC4A2 GULP1 MAN2A1 RNF103 INTS6 C17orf107 ASAP3
RPL36AP29 ACY1 APLN SERPINF2 SLC24A5 CDKN1C CRB3 SLC35G1 TBC1D30 FAHD2A PDGFD CNPY2 MISO1 AC093787.1 ZBED3 AKT2 BMF KRTCAP3 RPRM SMCO4 COLEC12 CCDC160 PRR5 GGA2 AC090505.5
TSPAN15 AHCYL2 PGAM2 ALDH9A1 HACD1 BAIAP2L2 PCOLCE2 H6PD IGFALS TCEA1P3 CABCOCO1 PITPNA CCNP PHETA2 CCNO RP11-644F5.10 KCNJ8 SLC19A1 IL17RD DYRK4 KCNJ13 TMEM151A CCDC28B CTBS TMEM179B
